Organism: Mus musculus
Source: Gene Ontology annotations
Aspect: biological process
Evidence codes: IMP mutant phenotype

Genes annotated directly (1):
- Bmpr1a (bone morphogenetic protein receptor, type 1A): acts upstream of or within, IMP PMID:16943278

Further genes annotated to more specific terms (6):
C2cd3, Celsr2, Nog, Ptch1, Ssbp3, Tbx18

GO term: neural plate pattern specification
The developmental process that results in the creation of defined areas or spaces within the neural plate to which cells respond and eventually are instructed to differentiate.
Identifier: GO:0060896
Parent terms: is a pattern specification process
Child terms with annotated genes: neural plate axis specification (2); neural plate regionalization (5)
